Organism: Canis lupus familiaris
Source: Gene Ontology annotations
Aspect: molecular function
Evidence codes: IEA electronic annotation

Genes annotated directly (1):
- FGGY (FGGY carbohydrate kinase domain containing): enables, IEA

GO term: D-ribulokinase activity
Catalysis of the reaction: ATP + D-ribulose = ADP + D-ribulose 5-phosphate.
Identifier: GO:0019150
Parent terms: is a phosphotransferase activity, alcohol group as acceptor; is a carbohydrate kinase activity
